Organism: Homo sapiens
Source: HGNC gene groups

Members (5):
MAN2A1 MAN2A2 MAN2B1 MAN2B2 MAN2C1

Gene group: Mannosidases alpha class 2 (MAN2)
Glycoside hydrolases of family 38 are Class II α-mannosidases. They range in breadth of specificity from the Golgi α-mannosidase (2A1), which has a dual specificity for α-1,6 and α-1,3-linked mannoses, to the lysosomal mannosidases, which have either broad (2B1 cleaves α1,2, α1,3 and α1,6 linkages) or narrow specificities (2B2 is specific for α-1,6). There have been GH38 mannosidases identified in a number of different localizations, classed into subfamilies with different substrate specificities and biochemical properties, and, presumably, different physiological roles. The Golgi enzyme is identified as 2A1 (Class 2, A for Golgi, enzyme 1). Lysosomal GH38 mannosidases are indicated by 'B' (2B1, 2B2) and those likely existing in the cytoplasm by 'C'.
Identifier: HGNC group 1194
Parent terms: subgroup of Mannosidases type alpha
